GO term: 8-oxo-GDP phosphatase activity
Species: Pseudomonas aeruginosa PAO1
Database: Gene Ontology annotations
Description: Catalysis of the reaction 8-oxo-GDP + H2O = 8-oxo-GMP + phosphate.
Identifier: GO:0044716
Parent terms: is a nucleoside diphosphate phosphatase activity
Aspect: molecular function
Evidence codes: IBA biological aspect of ancestor

Genes annotated directly (1):
- PA4400 (hypothetical protein): enables, IBA
